# stress resistance: decreased (ethanol)

Organism: Saccharomyces cerevisiae S288C
Source: Saccharomyces Genome Database phenotype annotations

Genes whose perturbation gives this phenotype (3):
- PBP1 (Pbp1p): null, classical genetics, recovery from ethanol induced stress is severely impaired even though initial sensitivity is normal PMID:21341306
- PUB1 (Pub1p): null, classical genetics, recovery from ethanol induced stress is severely impaired even though initial sensitivity is normal PMID:21341306
- TIF4632 (translation initiation factor eIF4G): null, classical genetics, recovery from ethanol induced stress is severely impaired even though initial sensitivity is normal PMID:21341306

Parent terms: is a stress resistance: decreased
